Organism: Canis lupus familiaris
Source: Gene Ontology annotations
Aspect: molecular function
Evidence codes: IBA biological aspect of ancestor; IEA electronic annotation

Genes annotated directly (1):
- SHPK: enables, IEA; IBA

GO term: sedoheptulokinase activity
Catalysis of the reaction: ATP + sedoheptulose = ADP + 2 H+ + sedoheptulose 7-phosphate.
Identifier: GO:0050277
Parent terms: is a kinase activity; is a phosphotransferase activity, alcohol group as acceptor
